Transcription factor: ZNF444 (zinc finger protein 444)
Species: Homo sapiens
Database: ChEA3 tissue library, muscle
Content: genes co-expressed with the factor in samples of this tissue

Co-expressed genes (300):
MED16 ZFTRAF1 TMEM259 RAB11B PTOV1 FAM3A RHOT2 SCAF1 PPP6R1 GLI4 ZNF775 RBM42 USP20 C8orf82 LRCH4 ZNF219 UBALD1 ABHD17A TMEM129 SH3GLB2 FHIP2B PIGQ CTB-50L17.10 FBXL15 ZC3H3
ZNF580 RANBP3 FBRS NR2F6 TPRN EPN1 TCEA2 ATG4B MGRN1 SPPL2B NAPRT FLOT2 HSPBP1 ATP6V0C TAB1 ANTKMT VPS9D1 ZNF446 XAB2 FKBP8 SYNGR1 SCAND1 E4F1 APBB1 MIGA2
LRRC14 INPP5E CXXC1 FAM234A ZMIZ2 CRTC1 SIX5 TSC22D4 CCDC106 CLCN7 TELO2 RAB40C TAF6 RNF208 BTBD2 COQ8B NELFB CLASRP INTS15 MRPL28 POLR2E FAAP20 CTDSP1 SSBP4 TMUB1
ABHD8 AKAP8L MARK2 MLST8 PTDSS2 UBE2J2 ARRDC1 TMEM175 WBP2 RHBDD3 RALY CCS ANAPC2 PSKH1 CDIP1 NT5C FIZ1 NME3 MAP1S ACAP3 PEX14 PPP2R1A EGLN2 SLC26A11 TBL3
RFNG TMEM161A TAF1C CSNK1D NUBP2 PIDD1 TBC1D10B BSG STARD3 WDR18 PPP1R37 DNM2 SELENOO ZNF777 ZBTB45 SCRIB ZNF316 BRAT1 CFAP410 LYPLA2 WDR24 REXO1 ATN1 CHERP TRABD
ZFPM1 SAMD1 POLRMT SLC33A2 WASH3P DNAJC4 RING1 INO80E DEAF1 CDC34 SAMD10 DPP7 YJU2B NELFA DAPK3 AGPAT1 CNOT3 GPR137 TSC2 MBD3 TMEM240 AJM1 ENTREP3 ADCK5 PHF1
CACFD1 KMT2B ZNF692 FBRSL1 MLLT1 IRF2BP1 PAK4 SPATC1L PIN1 SNRNP70 PIAS4 SYMPK SF3A2 TRPM4 MTA1 PELP1 FZR1 TM7SF2 CIZ1 GGA3 GIT1 PTPN23 MBD1 GPS1 SHARPIN
ZNF428 PCSK4 TEAD3 ZNF362 WIZ ROGDI WASH2P PRR12 PAF1 CASKIN2 H1-10 ACAA1 TEPSIN GRAMD1A SMIM1 TPGS1 PNKP INAFM1 RNPEPL1 PRCC CPSF1 SLC25A29 STRN4 REEP2 NUCB1
RNF167 TP53I13 FLOT1 MBD6 MRPL4 TSEN54 HSPB1 BCAR1 GIGYF1 ZNF414 SCYL1 OTUB1 RABL6 WASHC1 NPRL3 COASY ADAMTS13 MAP2K2 FO538757.1 PYGO2 SCNN1D FLYWCH2 INTS1 FAAP100 SLC25A39
RHBDD2 LDB1 DMWD PRKRIP1 MVB12A CIC ZDHHC8 ZNF579 EVI5L CEP131 DNAJB2 HDAC10 ZSWIM9 DCAF15 TSR3 MROH6 DGCR2 PPP1R12C TBC1D25 LRRC24 SAC3D1 MED15 PAGR1 WASH6P VEGFB
GET4 CALM3 ABCD1 SART1 TMEM8B ZNF205 CRTC2 C1orf159 SPOUT1 YJEFN3 ZNF319 SAFB DDX51 RTL8C FKRP R3HDM4 TMEM86B LRSAM1 PPP1R16A RHOD PPDPF ENTPD6 ULK1 ZNF282 PGAP6
SUPT5H MZT2B PKN1 FLYWCH1 GPAA1 GADD45GIP1 MIDN ZSCAN18 NUDT16L1 DUS1L HACL2 BCAT2 ZNF512B JUP TAF6L ARMC7 GRINA UPF1 KIFC2 NTHL1 SGSM2 MED29 C11orf68 BAG6 MIER2
